Organism: Homo sapiens
Source: CellMarker 2.0
Tissue: Liver
Condition: Hepatocellular Carcinoma

Marker genes (8):
- ANPEP (alanyl aminopeptidase, membrane): reported as CD13; review (PMID 35304295)
- CD24 (CD24 molecule): experiment (PMID 30530815); review (PMID 35304295)
- CD44 (CD44 molecule (IN blood group)): experiment (PMID 30530815); review (PMID 35304295)
- EPCAM (epithelial cell adhesion molecule): review (PMID 35304295)
- KIT (KIT proto-oncogene, receptor tyrosine kinase): reported as CD117; review (PMID 35304295)
- OV-6: review (PMID 35304295)
- PROM1 (prominin 1): reported as CD133; experiment (PMID 30530815); review (PMID 35304295)
- THY1 (Thy-1 cell surface antigen): reported as CD90; experiment (PMID 30530815); review (PMID 35304295)

Cell type: Cancer stem cell, Liver, Hepatocellular Carcinoma
Papers: miR-192-5p Silencing by Genetic Aberrations Is a Key Event in Hepatocellular Carcinomas with Cancer Stem Cell Features. Cancer research 2019 (PMID 30530815) | Understanding initiation and progression of hepatocellular carcinoma through single cell sequencing. Biochimica et biophysica acta. Reviews on cancer 2022 (PMID 35304295)
